Organism: Dictyostelium discoideum
Source: Gene Ontology annotations
Aspect: biological process
Evidence codes: IBA biological aspect of ancestor; IEA electronic annotation; ISS sequence or structural similarity

Genes annotated directly (2):
- trpS (tryptophan-tRNA ligase): involved in, IEA; IBA
- mtrpS (tryptophan-tRNA ligase): acts upstream of or within, ISS | involved in, IEA; IBA

GO term: tryptophanyl-tRNA aminoacylation
The process of coupling tryptophan to tryptophanyl-tRNA, catalyzed by tryptophanyl-tRNA synthetase. The tryptophanyl-tRNA synthetase is a class-I synthetase. The activated amino acid is transferred to the 2'-OH group of a tryptophan-accetping tRNA. The 2'-O-aminoacyl-tRNA will ultimately migrate to the 3' position via transesterification.
Identifier: GO:0006436
Parent terms: is a tRNA aminoacylation for protein translation
